GO term: NAD binding
Species: Dictyostelium discoideum
Database: Gene Ontology annotations
Description: Binding to nicotinamide adenine dinucleotide, a coenzyme involved in many redox and biosynthetic reactions; binding may be to either the oxidized form, NAD+, or the reduced form, NADH.
Identifier: GO:0051287
Synonyms: nicotinamide adenine dinucleotide binding
Parent terms: is a adenyl nucleotide binding
Child terms with annotated genes: NAD+ binding (6); NADH binding (1)
Aspect: molecular function
Evidence codes: IBA biological aspect of ancestor; IDA direct assay; IEA electronic annotation; ISS sequence or structural similarity

Genes annotated directly (5):
- DDB_G0281219 (hypothetical protein): enables, IBA
- padA (nmrA-like family protein): enables, ISS PMID:18638468
- DDB_G0290689 (NUDIX hydrolase family protein): enables, IBA
- DDB_G0286883 (NUDIX hydrolase family protein): enables, IBA
- qdpr (dihydropteridine reductase): enables, IDA PMID:21819985

Genes annotated directly: enables, IEA (13):
argC gpdA hibA idhA idhB idhC idhM ldhA malA nad7 ndufv1 serA tkrA

Further genes annotated to more specific terms (6):
- sir2A (NAD(+)-dependent deacetylase, silent information regulator protein family protein)
- sir2D (NAD(+)-dependent deacetylase, silent information regulator protein family protein)
- sir2C (NAD(+)-dependent deacetylase, silent information regulator protein family protein)
- sir2E (NAD(+)-dependent deacetylase, silent information regulator protein family protein)
- DDB_G0280465 (hypothetical protein)
- sir2B (NAD(+)-dependent deacetylase, silent information regulator protein family protein)
